# PMC9313526-elife-68035-supp3.xlsx-Hoja1-UP In AMIQ hESC-hAEC Vs

Organism: Homo sapiens
Source: Enrichr library Rummagene signatures
Set type: gene sets mined from supplementary tables of open-access papers
Resource: https://rummagene.com/

Labelled up (15):
GBP1, KANK4, ODAM, RBBP8NL, GBP3, CERCAM, WNT6, CLIC3, IGFBP3, KCNN4, TGM2, GBP2, DSC3, VTCN1, KRT7

Study: PMC9313526
